Organism: Homo sapiens
Source: Probes & Drugs

Targets (11):
- F10 (coagulation factor X): biochemical pActivity 7.11
- F2 (coagulation factor II, thrombin): inhibitor; biochemical pActivity 6.5
- F7 (coagulation factor VII): biochemical pActivity 6.8
- HPN (hepsin): biochemical pActivity 7.07
- KLKB1 (kallikrein B1): biochemical pActivity 8.72
- PLAT (plasminogen activator, tissue type): biochemical pActivity 7.46
- PLAU (plasminogen activator, urokinase): inhibitor; biochemical pActivity 8.1
- PLG (plasminogen): biochemical pActivity 7.0
- PRSS1 (serine protease 1): biochemical pActivity 6.89
- PRSS2 (serine protease 2): biochemical pActivity 6.89
- PRSS3 (serine protease 3): biochemical pActivity 6.89

Compound: CRA_8696
